# intestinal epithelial structure maintenance

Organism: Mus musculus
Source: Gene Ontology annotations
Aspect: biological process
Evidence codes: IEA electronic annotation; IMP mutant phenotype; ISO sequence orthology

A tissue homeostatic process required for the maintenance of the structure of the intestinal epithelium.

Genes annotated directly (9):
- Il10ra (interleukin 10 receptor, alpha): involved in, IEA; ISO
- Zfp830 (zinc finger protein 830): acts upstream of or within, IMP (occurs in intestine epithelium) PMID:23213458
- Inava (innate immunity activator): involved in, IMP PMID:29420262
- Ahr (aryl-hydrocarbon receptor): acts upstream of or within, ISO
- Sox9 (SRY (sex determining region Y)-box 9): acts upstream of or within, IMP (occurs in crypt of lieberkuhn) PMID:17681175
- Tlr4 (toll-like receptor 4): involved in, IMP PMID:20051628
- Arnt (aryl hydrocarbon receptor nuclear translocator): acts upstream of or within, ISO
- Il17a (interleukin 17A): involved in, IMP PMID:26431948
- Hspb1 (heat shock protein family B (small) member 1): involved in, IEA; ISO

Identifier: GO:0060729
Synonyms: epithelial structure maintenance of intestine; maintenance of intestinal epithelium
Parent terms: is a maintenance of gastrointestinal epithelium
